# mouse

Organism: Homo sapiens
Source: Harmonizome dataset Phosphosite Textmining Biological Term Annotations
Set type: biological term
Association: protein-biological term associations by occurrence of biological term in abstracts of publications describing phosphosite on protein
Measurement: association by text-mining

Genes (681):
ABL1, ACACA, ACACB, ACE, ACO1, ADAM17, ADCY3, ADRB2, ADRB3, AGAP2, AGER, AGTR1, AHCYL1, AICDA, AKT1, ALDH1L1, AMOT, AMPH, ANKRD6, ANXA1, APC, APEX1, APOBEC3G, APP, APPL1,
AQP2, AQP5, AQP9, AR, ARHGAP12, ARHGAP33, ARHGAP42, ARPP21, ATF1, ATF2, ATM, ATP1A1, AURKA, AURKC, AXIN1, BAD, BCAR1, BCL10, BCL2L11, BID, BIK, BIRC5, BMAL1, BMF, BMPR1A,
BRAF, BRCA1, BRSK2, BTG1, BUB1B, C1QBP, CABP4, CACNA1C, CACNB2, CAMK1, CAMK2A, CAMK2B, CAMK2D, CAMK2G, CAPN2, CASP9, CAT, CAV1, CAVIN1, CBL, CBX5, CCNA2, CCNB1, CCND1, CCNE1,
CCR5, CD200R1, CD22, CD247, CD28, CD300LB, CD34, CD3E, CD3G, CD6, CDC25A, CDC25B, CDC42, CDH1, CDH5, CDK1, CDK10, CDK2, CDK5R1, CDK7, CDKN1A, CDKN1B, CDKN1C, CDX2, CEACAM1,
CEBPA, CEBPB, CFL1, CHEK1, CHEK2, CHUK, CIITA, CITED2, CIZ1, CLCN3, CLDN2, CLDN4, CLDN5, CLOCK, CORO1B, CPEB1, CREB1, CREM, CRTC2, CRY1, CRY2, CRYAB, CSF1R, CSF2RB, CSF3R,
CSN1S2AP, CSNK1E, CSNK2B, CTBP1, CTNNB1, CTNND1, CTNND2, CTTN, CYP1A1, DAB1, DAG1, DAPK1, DAPK3, DAPP1, DAXX, DCLRE1C, DCP1A, DCX, DDR1, DDX5, DGAT1, DISC1, DLG2, DLG4, DLX3,
DNM1L, DNM2, DNMT1, DOK1, DOK2, DPYSL2, DUSP1, DVL1, DVL2, DYRK1A, E2F1, EEF2, EEF2K, EGFR, EIF2AK2, EIF2AK3, EIF2S1, EIF4B, EIF4E, EIF4EBP1, ELK1, EMD, EP300, EPHA3, EPHA4,
EPHA5, EPRS1, EPS8, ERBB2, ERBB3, ESPL1, ESR1, ESR2, ESRRA, ESRRG, ETS2, EZR, FABP3, FADD, FAS, FASN, FBXL2, FECH, FER, FES, FGFR1, FGFR2, FLCN, FLNA, FLT3,
FMR1, FOS, FOXG1, FOXM1, FOXO1, FOXO3, FOXO4, FOXO6, FRK, FSCB, FSCN1, FUS, FXYD1, FYN, G3BP1, G6PD, GABRG2, GAP43, GATA1, GFAP, GFPT2, GJA1, GJD2, GKAP1, GLI2,
GMFG, GNA11, GORASP2, GP1BA, GRB14, GRIA1, GRIA2, GRID2, GRIN2B, GSK3A, GSK3B, GSTA4, GUCY1B1, GUK1, GYS1, H1-6, H2AC4, H2AX, H2BC15, H2BC3, H3C1, HAVCR2, HCK, HCN2, HCN4,
HDAC5, HDAC7, HDGF, HLA-A, HLA-B, HLTF, HMGCS2, HNRNPA3, HNRNPC, HNRNPL, HOXB6, HRAS, HSF1, HSF4, HSP90AA1, HSP90AB1, HSPB1, HSPB6, HTR1A, HTRA2, HTT, ICAM1, IDO1, IFI16, IFNAR1,
IFNGR1, IGF1R, IGF2BP1, IGF2BP3, IKBKB, IKBKE, IL1R1, IL33R, IL6ST, IL9R, INPP5D, INSR, IRAK1BP1, IRF3, IRF4, IRS1, IRS2, ITGA3, ITGB3, ITGB4, ITPR1, ITPR2, JAK2, JPH2, JUN,
KALRN, KAT5, KAT7, KCNA2, KCNC3, KCND3, KCNE1, KCNJ10, KCNJ3, KCNK18, KCNN4, KDR, KHDRBS1, KLC1, KLF4, KMT2A, KRT17, KRT18, KRT19, KRT20, KRT8, KSR1, L1CAM, LASP1, LAT,
LATS2, LCK, LEPR, LIFR, LIG4, LIME1, LIMK1, LIMK2, LIPE, LMTK1, LPP, LPXN, LRATD1, LRP6, LRRK2, LSP1, LYN, MAFA, MAP1B, MAP2K1, MAP2K2, MAP3K5, MAP3K7, MAPK1, MAPK14,
MAPK3, MAPK7, MAPK8, MAPK8IP3, MAPK9, MAPKAPK2, MAPT, MARCKS, MBP, MCL1, MCM2, MCM4, MDM2, MDM4, MECP2, MED1, MEF2D, MEGF10, MET, MIP, MITF, MKLN1, MKNK1, MOK, MOS,
MPL, MPZ, MSN, MST1R, MTOR, MYB, MYBPC1, MYBPC3, MYC, MYD88, MYH9, MYL12B, MYL2, MYOCD, MYOD1, NACA, NBN, NCF4, NCOA3, NDC80, NDRG1, NEDD4L, NEFH, NEFL, NEK6,
NEUROG2, NF2, NFATC4, NFE2L2, NFKB1, NFKBIA, NFKBIB, NFKBIE, NGEF, NHERF1, NKX3-1, NME1, NOS1, NOS2, NOS3, NPHS1, NPM1, NR1H3, NR1I3, NR3C1, NR4A2, NR5A2, NRGN, NRL, NTRK1,
NTRK2, NTSR2, NUAK1, NUMA1, OCLN, OPN4, OPRD1, OPRK1, OPRM1, OPTN, ORC2, OSMR, P2RX3, PAG1, PAK1, PARD3, PARP1, PAX3, PCBP2, PCNA, PDC, PDCL, PDE10A, PDE3A, PDE3B,
PDE4A, PDE4D, PDE5A, PDE6G, PDE6H, PDGFRB, PDHA1, PDPK1, PDX1, PECAM1, PER1, PFN1, PGR, PHB1, PHGDH, PIK3R1, PIK3R2, PIK3R3, PIN1, PITPNA, PITPNB, PKD1, PKDCC, PKN1, PLA2G4A,
PLA2G6, PLCG1, PLN, PLSCR1, PML, POLR1G, POLR2A, PPARG, PPM1A, PPP1R14B, PPP1R17, PPP1R1B, PPP1R2, PPP1R9B, PPP2CA, PRKAA1, PRKAA2, PRKACA, PRKACB, PRKAR1A, PRKAR2A, PRKCA, PRKCD, PRKCE, PRKCQ,
PRKCZ, PRKD1, PRKD2, PRKDC, PRKRA, PRL, PRLR, PRMT3, PSIP1, PSMA2, PSMC5, PTEN, PTGIR, PTK2, PTK2B, PTK6, PTMA, PTPN1, PTPN11, PTPN12, PTPN5, PTPN7, PTPRA, PTPRE, PTPRG,
PXN, RAD9A, RAF1, RANBP3, RAP1B, RARA, RASGRF1, RASGRP1, RB1, RBBP8, RCAN1, RELA, RET, RGCC, RGS16, RGS9, RHO, RHOA, RHOT1, RHOT2, RICTOR, RIMS1, RIPK2, RLIM, RPL13A,
RPS5, RPS6, RPS6KA1, RPS6KA5, RPS6KA6, RPS6KB1, RUFY1, RUNX1, RUNX2, RUNX3, RXRA, RYR2, SCG5, SCNN1B, SCNN1G, SCRIB, SDC2, SFN, SGK1, SGK3, SH2B3, SH3PXD2A, SHC1, SIK1, SIRPA,
SIRT1, SKAP2, SLC12A1, SLC12A2, SLC12A3, SLC12A5, SLC12A6, SLC29A1, SLC2A1, SLC4A4, SLC9A3, SLN, SMAD1, SMAD2, SMAD3, SMC1A, SNAI1, SNAP23, SNAP25, SNCA, SOD2, SOX2, SOX9, SPAG5, SPP1,
SPRY2, SPTBN1, SRC, SREBF1, SSB, STAR, STAT1, STAT2, STAT3, STAT5A, STAT5B, STAT6, STK11, STK38L, STK39, STMN1, STMN2, STYK1, SUDS3, SYN1, SYN2, SYN3, TAB1, TAB2, TAB3,
TBC1D1, TBC1D4, TFCP2, TFPI, TGM2, TH, THOP1, TJP1, TK1, TLR4, TMPO, TNNI3, TNNT2, TNP2, TNS3, TP53, TP63, TPM1, TRIM28, TRIO, TRPC3, TRPC5, TRPC6, TRPC7, TRPV1,
TSC1, TSC2, TSKS, TSSK3, TTN, TUBB, TUBB2B, TUBB3, TUBB4A, TUBB4B, TXN, TYMS, UBA1, UNC5C, VAMP2, VASP, VAV3, VCL, VIM, WDR77, WEE2, WIPF1, YAP1, YBX1, YES1,
YWHAB, YWHAZ, ZAP70, ZFHX3, ZFP36, ZIC2
